Set: vanadyl sulfate
Species: Homo sapiens
Database: Harmonizome dataset CTD Gene-Chemical Interactions
Link: http://ctdbase.org/detail.go?type=chem&acc=C034028
Set type: chemical
Association: gene-chemical associations by manual literature curation
Measurement: association by literature curation

Genes (23):
CXCL2 MAP2K1 JUN NFKBIA ELK1 CCL5 MAPK3 MAP2K2 IL6 CSF2 CAT NFKB1 MAPK1 RELA CXCL8 PTPN1 EGFR IL1B MRAS ADIPOQ MMP1 NFKBIB ATF2
